Relations of Homo sapiens AGBL5 in MSigDB transcription factor motif sets, through Pathway Commons

AGBL5 has its expression controlled by ETS2; FOXO4; JUN; LEF1; MAZ; MYB; MYOD1; PAX4; REPIN1; SMAD4; SP1; SP3; TCF12; TFAP4; ZEB1.